Regulator (lncRNA or gene): MIR4435-2HG (MIR4435-2 host gene)
Species: Homo sapiens
Database: LncTarD

Positively regulated targets (8):
- MAPK: Hepatocellular carcinoma, transcriptional regulation, cell proliferation(+);cell cycle(+);cell survival(+);MAPK/ERK signaling pathway(+); PMID 32077915
- TGFB1 (transforming growth factor beta 1): Non-small cell lung cancer, ceRNA(miR-202), cell migration(+);cell proliferation(+); Non-small cell lung cancer, ceRNA(miR-528), cell migration(+);cell proliferation(+); Ovarian cancer, cell migration(+);cell invasion(+);cell metastasis(+); PMID 31875359, 31435668
- EPHB2 (EPH receptor B2): Hepatocellular carcinoma, transcriptional regulation, cell proliferation(+);cell cycle(+);cell survival(+);MAPK/ERK signaling pathway(+); PMID 32077915
- FZD7 (frizzled class receptor 7): Triple-receptor negative breast cancer, cell growth(+); PMID 30333256
- B3GNT5 (UDP-GlcNAc:betaGal beta-1,3-N-acetylglucosaminyltransferase 5): Hepatocellular carcinoma, ceRNA(miR-126-5p), cell proliferation(+);cell migration(+);cell invasion(+);; PMID 34859256
- FLOT2 (flotillin 2): Melanoma, ceRNA(miR-802), cell proliferation(+);cell migration(+);cell invasion(+); PMID 32196611
- WWTR1 (WW domain containing transcription regulator 1): Malignant glioma, ceRNA(miR-125a-5p), WNT signaling pathway(+);apoptosis process(-); PMID 34714963
- NTRK3 (neurotrophic receptor tyrosine kinase 3): Gastric cancer, ceRNA(miR-497), cell proliferation(+);tumorigenesis(+); PMID 30452981

Negatively regulated targets (5):
- DSP (desmoplakin): Gastric cancer, interact with protein, cell proliferation(+);cell migration(+);cell invasion(+);WNT/beta-catenin signaling pathway(+); PMID 31484163
- MIR4288 (microRNA 4288): Urinary bladder cancer, sponge, cell invasion(+);cell migration(+);cell proliferation(+); PMID 31257499
- E-cadherin: Hepatocellular carcinoma, DNA methylation, cell proliferation(+);cell migration(+);cell invasion(+);apoptosis process(-);cell cycle(+); PMID 31582742
- CDKN1A (cyclin dependent kinase inhibitor 1A): Hepatocellular carcinoma, DNA methylation, cell proliferation(+);cell migration(+);cell invasion(+);apoptosis process(-);cell cycle(+); PMID 31582742
- miR-6754-5p: Non-small cell lung cancer, sponge, cell proliferation(+);cell invasion(+); PMID 30221669

Targets, other relation (2):
- EZH2 (enhancer of zeste 2 polycomb repressive complex 2 subunit): Hepatocellular carcinoma, cell proliferation(+);cell migration(+);cell invasion(+);apoptosis process(-);cell cycle(+); PMID 31582742
- YBX1 (Y-box binding protein 1): Hepatocellular carcinoma, interact with protein, cancer progression(+);prognosis(-); PMID 28428004
